# motile cilium

Organism: Caenorhabditis elegans
Source: Gene Ontology annotations
Aspect: cellular component
Evidence codes: IBA biological aspect of ancestor; IEA electronic annotation

A cilium which may have a variable arrangement of axonemal microtubules and also contains molecular motors. It may beat with a whip-like pattern that promotes cell motility or transport of fluids and other cells across a cell surface, such as on epithelial cells that line the lumenal ducts of various tissues; or they may display a distinct twirling motion that directs fluid flow asymmetrically across the cellular surface to affect asymmetric body plan organization. Motile cilia can be found in single as well as multiple copies per cell.

Genes annotated directly (5):
- dnj-13 (DnaJ homolog subfamily B member 13): located in, IEA
- dyf-6 (Intraflagellar transport protein 46 homolog): is active in, IBA
- gasr-8 (uncharacterized protein): is active in, IBA
- strt-10 (START domain-containing protein 10): located in, IEA
- bbs-2 (BBSome complex member bbs-2): is active in, IBA

Further genes annotated to more specific terms (5):
- H03A11.2 (NLPC_P60 domain-containing protein)
- che-3 (Cytoplasmic dynein 2 heavy chain 1)
- T08G11.3 (uncharacterized protein)
- dhc-3 (Dynein Heavy Chain)
- cfap-20 (Cilia- and flagella-associated protein 20)

Identifier: GO:0031514
Synonyms: motile cilia
Parent terms: is a cilium
Child terms with annotated genes: 9+2 motile cilium (6)
